# Myeloid cells, Stomach

Organism: Homo sapiens
Source: ScType database
Tissue: Stomach

Expressed markers (15):
- C1QA (complement C1q A chain)
- CD163L1 (CD163 molecule like 1)
- MS4A7 (membrane spanning 4-domains A7)
- CD14 (CD14 molecule)
- C1QC (complement C1q C chain)
- IGSF6 (immunoglobulin superfamily member 6)
- HLA-DRB1 (major histocompatibility complex, class II, DR beta 1)
- CLEC7A (C-type lectin domain containing 7A)
- HLA-DRB5 (major histocompatibility complex, class II, DR beta 5)
- MS4A6A (membrane spanning 4-domains A6A)
- HLA-DQB1 (major histocompatibility complex, class II, DQ beta 1)
- NCF2 (neutrophil cytosolic factor 2)
- C1QB (complement C1q B chain)
- HLA-DPA1 (major histocompatibility complex, class II, DP alpha 1)
- CCDC26 (CCDC26 long non-coding RNA)
